MROH1
Homo sapiens, Harmonizome dataset Pathway Commons Protein-Protein Interactions

maestro heat-like repeat family member 1.  (NCBI Entrez Gene Database, 727957)

Link: http://www.ncbi.nlm.nih.gov/gene/727957
Set type: interacting protein
Association: protein-protein associations from low-throughput or high-throughput protein-protein interaction data
Measurement: association by data aggregation

Genes (233):
ACACA, ACSL4, ACSS2, ACTA2, ACTB, ACTG1, ACTN1, AGR2, AIMP1, ALYREF, ANPEP, ANXA11, ANXA2, ANXA7, AP1B1, AP3S1, ARCN1, ARF1, ARFGEF2, ARHGAP1, ARHGDIB, ARRB1, ASAH1, ATP6V1B2, ATP6V1H,
BABAM2, BAG6, BPNT1, BZW1, BZW2, C11orf58, CAND1, CAPG, CAPZA1, CAPZA2, CAPZB, CASP3, CBS, CCDC22, CD9, CES2, CFL1, CLTA, CLTC, CLTCL1, COASY, COG1, COG4, COG6, COPA,
COPB1, COPB2, COPG1, COPG2, COPS2, COPS3, COPS4, COPS5, COPS6, COPS7A, COPS7B, COPS8, COPZ1, CSE1L, CUL2, CUL3, CUL4A, CYFIP1, DCTN2, DNAAF5, DNM2, DRG1, DSTN, DTYMK, DYNC1H1,
ECPAS, EFHD2, EHD1, ELMO1, ENO1, EPB41L2, ESYT1, EXOC4, EZR, FANCD2, FANCI, FASN, FIG4, FLNA, FLNB, FLNC, FNTB, FUBP1, G6PD, GAPDH, GDI1, GLMN, GNE, GPA33, GPN1,
HMGB1, HUWE1, ILF3, IPO4, IPO5, IQGAP1, IQGAP2, IQGAP3, KIF5B, KLC4, KNTC1, KPNB1, LAP3, LASP1, LDHA, LGALS4, LTN1, MAP7, MAPK3, MAPK8, MINPP1, MSN, MVB12A, MX1, MYH11,
MYH14, MYH9, MYL12B, MYL6, MYL6B, MYO1B, MYO1C, MYO1E, MYO1F, MYO6, NADSYN1, NAP1L1, NCKAP1, NEDD4, NPM1, NRF1, NTPCR, OLA1, OSBP, OXSR1, PAICS, PCBP1, PCNA, PDCD6, PDIA3,
PDXK, PFKFB2, PFKL, PFKM, PFKP, PHGDH, PIP4K2C, PKM, PLA2G4A, PLCD3, PLEK2, PLIN3, PLS1, PPIA, PPIB, PPP2R1A, PRDX1, PRKCA, PRKDC, PRPS2, PTER, PYGB, RAB10, RAB11A, RAB11B,
RAB5B, RAB5C, RAB7A, RAC1, RAC2, RACK1, RAN, RCC2, RSU1, SCP2, SEC23A, SEPTIN2, SEPTIN7, SEPTIN9, SERBP1, SERPINB1, SERPINB6, SET, SGTA, SMG1, SNX2, SPTAN1, SPTBN1, SRP14, SRP68,
SRP72, ST13P4, STARD10, STAT1, STAT3, STRN3, SUPT16H, TAGLN2, TALDO1, TKFC, TLN1, TMPO, TNPO1, TP53I3, TPM3, TPT1, TRIM28, TTC39B, UBA1, UBC, UBE2O, UBQLN1, UBXN1, UNC45A, VAC14,
VPS35, VSNL1, WDR11, XPO1, XPO5, XPO7, XPOT, ZW10
